# CDP-choline pathway

Organism: Xenopus tropicalis
Source: Gene Ontology annotations
Aspect: biological process
Evidence codes: IBA biological aspect of ancestor; IEA electronic annotation

The phosphatidylcholine biosynthetic process that begins with the phosphorylation of choline and ends with the combination of CDP-choline with diacylglycerol to form phosphatidylcholine.

Genes annotated directly (4):
- chka (choline kinase alpha): involved in, IBA
- chkb (choline kinase beta): involved in, IBA
- pcyt1a (phosphate cytidylyltransferase 1A, choline): acts upstream of or within, IEA
- pcyt1b (phosphate cytidylyltransferase 1B, choline): acts upstream of or within, IEA

Identifier: GO:0006657
Synonyms: Kennedy pathway; phosphatidylcholine biosynthesis from choline
Parent terms: is a phosphatidylcholine biosynthetic process
